# Ku70:Ku80 complex

Organism: Aspergillus nidulans FGSC A4
Source: Gene Ontology annotations
Aspect: cellular component
Evidence codes: IBA biological aspect of ancestor; IEA electronic annotation

Heterodimeric protein complex composed of a 70 kDa and a 80 kDa subunit, binds DNA through a channel formed by the heterodimer. Functions in DNA double stranded break repair, chromosome maintenance, transcription regulation, V(D)J recombination, and activation of DNA-PK.

Genes annotated directly (2):
- ku80: part of, IBA; IEA
- ku70: part of, IBA; IEA

Identifier: GO:0043564
Synonyms: Ku70:Ku80 heterodimer
Parent terms: is a nuclear protein-containing complex
